# structural constituent of nuclear pore

Organism: Homo sapiens
Source: Gene Ontology annotations
Aspect: molecular function
Evidence codes: IBA biological aspect of ancestor; IDA direct assay; IEA electronic annotation; IMP mutant phenotype; NAS non-traceable author statement; TAS traceable author statement

The action of a molecule that contributes to the structural integrity of the nuclear pore complex, a protein-lined channel in the nuclear envelope that allows the transfer of macromolecules.

Genes annotated directly (13):
- NUTF2 (nuclear transport factor 2): enables, IDA PMID:10679025; IDA PMID:7744965
- NUP133 (nucleoporin 133): enables, IDA PMID:11684705; IEA; IBA
- NUP98 (nucleoporin 98 and 96 precursor): enables, IMP PMID:15229283; NAS PMID:9348540; IEA; IBA
- NUP153 (nucleoporin 153): enables, IMP PMID:15229283; IDA PMID:22253824; IBA
- TPR (translocated promoter region, nuclear basket protein): enables, IDA PMID:22253824; IBA
- NUP62CL (nucleoporin 62 C-terminal like): enables, IEA
- NUP107 (nucleoporin 107): enables, IDA PMID:11684705; IMP PMID:15229283; IEA; IBA
- NUP88 (nucleoporin 88): enables, TAS PMID:9049309; IEA
- NUP205 (nucleoporin 205): enables, IMP PMID:15229283; IBA
- NUP214 (nucleoporin 214): enables, IBA; IEA
- NUP160 (nucleoporin 160): enables, IDA PMID:11684705; IBA
- NUP93 (nucleoporin 93): enables, IMP PMID:15229283; IEA; IBA
- NDC1 (NDC1 transmembrane nucleoporin): enables, IMP PMID:16600873

Genes annotated directly: enables, IBA (7):
NPAP1 NUP54 NUP85 POM121 POM121B POM121C POM121L2

Genes annotated directly: enables, IEA; IBA (5):
NUP58, NUP155, NUP62, NUP35, NUP188

Identifier: GO:0017056
Synonyms: nucleocytoplasmic transporter activity
Parent terms: is a structural molecule activity
